Organism: Homo sapiens
Source: Enrichr library CellMarker 2024
Set type: marker genes of a cell type
Resource: http://bio-bigdata.hrbmu.edu.cn/CellMarker/

Genes (10):
FOXO1 PTPRC GCSAM BACH2 BORCS8-MEF2B BCL6 IRF8 PAX5 CD81 MME

Set: Germinal Center B Cell Undefined Human
